Transferrin endocytosis and recycling
Homo sapiens, Harmonizome dataset Reactome Pathways 2024

Link: https://reactome.org/PathwayBrowser/#/R-HSA-917977
Set type: pathway
Association: protein-pathway associations from curated pathways
Measurement: association by literature curation

Genes (30):
ATP6AP1, ATP6V0A1, ATP6V0A2, ATP6V0A4, ATP6V0B, ATP6V0C, ATP6V0D2, ATP6V0E1, ATP6V0E2, ATP6V1A, ATP6V1B1, ATP6V1B2, ATP6V1C1, ATP6V1C2, ATP6V1D, ATP6V1E1, ATP6V1E2, ATP6V1F, ATP6V1G1, ATP6V1G2, ATP6V1G3, ATP6V1H, HFE, MCOLN1, STEAP3,
STEAP4, TCIRG1, TF, TFR2, TFRC
